hypophyseal capillary
Danio rerio, ZFIN single-gene phenotypes, by affected structure or process

Pair of capillaries that bilaterally encompass the hypophysis starting at the anterior aspect of the hypophysis (pituitary).   Directly posterior to the pituitary, the two capillaries fuse with the hypophyseal vein.

Identifier: ZFA:0005790
Parent terms: is a anatomical entity; is a capillary; part of brain vasculature
Aspect: zebrafish anatomy

Genes whose perturbation gives this phenotype (1):
- plvapb (plasmalemma vesicle associated protein b): (pore complex assembly process quality) plvapb<sa13080/sa13080> ZDB-PUB-191120-3; (pore complex assembly decreased process quality) plvapb<sa13080/sa13080> ZDB-PUB-191120-3; (regulation of vascular permeability decreased process quality) plvapb<sa13080/sa13080>; lri500Tg; y171Tg ZDB-PUB-191120-3
